Disease: reticulate acropigmentation of Kitamura
Species: Mus musculus
Database: Alliance of Genome Resources disease annotations
Description: A pigmentation disease characterized by lesions that initially arise as letiginous, hyperpigmented macules in a reticular pattern on the dorsal aspect of the hands and feet. Over time, lesions may spread proximally and may darken; palmoplantar pitting and dermatoglyphic disruption may also be present.
Identifier: DOID:0060258
Synonyms: Acropigmentatio Reticularis; Kitamura Reticulate Acropigmentation; RAK; RAPK; Reticulate Pigmentation of Kitamura; RPK
Parent terms: is a Dowling-Degos disease
Evidence codes: IEA electronic annotation

Associated genes (1):
- Adam10 (a disintegrin and metallopeptidase domain 10): implicated via orthology, IEA based on ADAM10 (Hsa)
